# ZSWIM7

Organism: Homo sapiens
Source: Harmonizome dataset Pathway Commons Protein-Protein Interactions
Set type: interacting protein
Association: protein-protein associations from low-throughput or high-throughput protein-protein interaction data
Measurement: association by data aggregation

zinc finger, SWIM-type containing 7.  (NCBI Entrez Gene Database, 125150)

Genes (8):
H2BC21, HSPA5, HSPA9, RAD51D, SWSAP1, TUFM, UBC, XRCC3

Link: http://www.ncbi.nlm.nih.gov/gene/125150
